Compound: sulfathiazole
Species: Homo sapiens
Database: DSigDB
Evidence: text mining of abstracts

Genes named with it (1):
- EMD (emerin): PMID 20726233, 23341220, 20005022, 21459663, 20817447, 24666935
